Organism: Candida albicans SC5314
Source: Gene Ontology annotations
Aspect: molecular function
Evidence codes: IEA electronic annotation

Genes annotated directly (1):
- CAALFM_CR09100CA: enables, IEA

GO term: pyridoxine 4-dehydrogenase (NADP+) activity
Catalysis of the reaction: NADP+ + pyridoxine = H+ + NADPH + pyridoxal.
Identifier: GO:0050236
Synonyms: pyridoxine:NADP 4-dehydrogenase activity
Parent terms: is a alcohol dehydrogenase (NADP+) activity
